Organism: Homo sapiens
Source: miEAA, miRTarBase mature

microRNAs (25):
hsa-miR-23a-3p, hsa-miR-484, hsa-miR-5587-3p, hsa-miR-1247-3p, hsa-miR-142-3p, hsa-miR-1296-3p, hsa-miR-7106-5p, hsa-miR-4472, hsa-miR-1-3p, hsa-miR-6846-5p, hsa-miR-3928-3p, hsa-miR-6848-5p, hsa-miR-490-3p, hsa-miR-324-5p, hsa-miR-331-3p, hsa-miR-744-5p, hsa-miR-1237-5p, hsa-miR-16-5p, hsa-miR-3914, hsa-miR-296-5p, hsa-miR-92b-3p, hsa-miR-766-5p, hsa-miR-4488, hsa-miR-4697-5p, hsa-miR-4447

microRNA set: GNB2
